Organism: Drosophila melanogaster
Source: Gene Ontology annotations
Aspect: biological process
Evidence codes: IMP mutant phenotype

Genes annotated directly (2):
- Rab8 (Rab8): involved in, IMP PMID:28228250
- strat (stratum): involved in, IMP PMID:28228250

GO term: polarized secretion of basement membrane proteins in epithelium
The basement membrane constituent secretion in which there is a restriction or targeting of basement membrane proteins for controlled release on the basal side of polarized epithelium.
Identifier: GO:0061865
Parent terms: is a basement membrane constituent secretion
